Organism: Homo sapiens
Source: Harmonizome dataset TargetScan Predicted Nonconserved microRNA Targets
Set type: microRNA
Association: target gene-microRNA associations predicted using nonconserved miRNA seed sequences
Measurement: association by computational motif search

Genes (684):
ZAN, DFFB, MFAP3, AGAP11, AGAP7P, CCZ1B, ZNF284, TMPRSS4, CREM, METAP1, DISC1, GEM, FOLH1B, SLFN11, MPP4, ZCRB1, RAG1, USP1, NUDT21, FSIP1, SNAP23, INTS13, LHCGR, PDE7A, GGCX,
PNPLA4, AGAP5, AGAP4, ZNF12, USH2A, ZPBP, BAZ1A, NINL, FOLH1, ARFGAP3, PLSCR1, ADAMTSL1, SHMT1, SEC23A, C9orf72, BTLA, KLHL5, SLC35F3, SPOCK3, IMPA1, ERI2, TEX10, GTSE1, TPRX1, AGAP6,
TRAPPC13, EPYC, TADA2B, NPM1, CA1, SCCPDH, MDGA2, TMEM14A, SLC38A4, SSMEM1, SUCLA2, GABRR1, DOCK10, HEMGN, SAT1, GPR37, GAR1, CLDN8, MRC1, PCDH15, CCDC146, POFUT1, ARHGAP5, AASDH, RBM47,
SI, CCDC34, PPM1B, NCKAP1, ZNF233, HERPUD2, PGAP2, TMEM192, F13B, LIX1L, PSG1, SLITRK5, SPDYE3, ALAD, CXCL8, SPATA22, IL12A, STK26, PIBF1, CCNY, NOTCH2, FYB1, EFCAB5, RAB3C, TDRD3,
POM121L12, ATXN3, MYOT, POFUT3, NRG4, SMAD5, ITM2B, XPOT, DNAJC12, ACTN2, INTS14, ZFR, SLC66A1LP, CT45A2, ZNF345, GPX7, PDPN, ZNF711, TAGAP, IL17F, AKAIN1, MTMR2, MLLT3, LIG4, GLRB,
PANK1, PDHB, TRAK1, SPRED1, GBP2, SUN1, TDP2, SHISA9, MORN2, ZNF449, MAPKAP1, PKP2, DUSP12, GYG1, CYP2E1, KIAA0825, RINL, KCTD6, AKIRIN1, SNX19, ANO3, PXN, ZFP37, ZC2HC1A, GLE1,
THAP2, RCBTB1, BANK1, TECRL, ARHGAP42, ME1, ZDHHC20, ZNF250, COMMD10, BBS7, HSD17B6, TMEM38B, GBP3, SPDYE6, SEPTIN10, ZCCHC12, GTF2H3, GADD45A, DNAJC3, TNFAIP8, SPDYE5, ANKRD49, IKBIP, PABPC4L, ATP5F1C,
PDPK1, NPPB, PTPN12, PECR, EGFR, PCDH20, MKRN1, PI15, UBXN2B, TLL2, UGT1A6, GNB5, UGT1A7, ALG10B, EGFL6, GALP, PLEKHH2, UGT1A5, UGT1A4, NARS2, SPDYE1, UGT1A8, IQCJ, UGT1A9, C8orf34,
CEP120, CXCL6, ZNF518A, MINPP1, AZI2, UGT1A1, ATP5MG, PHF6, RSAD2, AKIRIN2, DHX33, BLOC1S5, ZFC3H1, ZNF781, ST8SIA4, EPB41L4B, VNN1, AQP4, PTPN20, LONRF2, UGT1A3, FBXO34, UGT1A10, PLA2G12A, NDUFA5,
SGPP1, UBE2T, ANAPC13, SLC18B1, TPR, RLN2, NOL8, GID4, SLC25A27, MAGEC1, DRC10, WBP11, DICER1, TTF1, FAM110B, RMI1, ATP5MGL, VPS50, CHAF1B, MATN3, PAQR5, SEC11C, RNF19A, PSG3, ANGPT1,
GNE, ZNF527, CDK17, FAM13A, ACSL6, PDC, LRRTM3, ESM1, SHOX2, DTHD1, SLC1A2, SLFN12, DOP1B, KIF21A, HOOK1, RPS6KB1, LDHA, VNN2, MYO1B, TUT4, PCDH18, ZCCHC10, RBMY1J, XAGE3, DPY19L3,
ADGRL4, ATAD5, AFAP1L2, TCERG1L, MARF1, SCAI, MTX3, TCP11L2, RILPL2, SSX2IP, AIRIM, USP9Y, TMEM229A, TSPAN13, ORC6, SPTA1, ACSS3, PSG5, PSG2, LRRC19, PTS, TMEM144, RBMY1B, RBMY1F, RBMY1E,
RBMY1D, SPEF2, SHCBP1, CT45A5, CDC14A, OTOGL, MBD3L5, PKHD1, TSEN2, ZNF572, RAB28, NBPF15, ACAD11, NBPF11, VEZT, H2AZ2, THAP12, SMPX, MBD3L4, SLC41A1, PELO, ABHD2, RBMY1A1, MBD3L3, DOK5,
FAM184A, BIRC6, SERPINE2, MTRR, AOX1, TTC39B, HNRNPA0, ZIC5, LRATD1, LYN, ZNF469, PKN2, CDIN1, RAPGEF6, VRK1, UXS1, ZNF436, RBBP4, NF1, SAV1, VPS13C, PDE3A, INCENP, NFS1, PKIB,
CERS3, MIMS1, ZNF45, ERAP2, PALLD, CBX3, ZNF225, RNLS, GART, BNIP1, STX12, MBD3L2, KBTBD6, OXGR1, NIN, IL22RA2, GRAMD1C, MAP9, SRP9, EXOC4, CAV2, SYTL2, LRPPRC, KERA, BTF3L4,
CEACAM5, TTN, ZBTB6, KRT10-AS1, CCNB3, ZNF234, NYAP2, RNF152, ZNF280B, TIAM2, MCF2L2, GATA6, TAFA4, C9orf85, TDG, CNTRL, LYPLA1, MTHFD2L, ZBTB1, CXADR, TEX15, ZNF121, SPTLC1, NLRC3, TBC1D1,
JAK1, DMD, GEMIN5, HSPA13, CAMK2D, FCAR, SPCS3, ATP6V1E1, ACAD8, CHD7, ZWILCH, IL20, TBC1D8B, CLMN, SUCLG2, MARK1, CAPN7, ZNF614, ASCC3, LTN1, SLC38A9, XAGE1B, YPEL5, GDPD1, USP3,
FCF1, DOCK8, WWP2, RNMT, FAM76B, RAD51AP1, DNAI4, PRKACB, RBMXL1, NIPSNAP3B, MATCAP2, RP1L1, ZNF407, PDS5A, RECQL, PDGFC, C18orf32, CIP2A, SMIM10, MBD2, GADD45B, IPO11, CNGB3, ZDHHC14, STAU2,
RBAK, ENTPD7, ST13, ARF6, DCTN5, BNIP2, GDA, DPPA3, KIAA0586, RNF138, RPS27L, RAB2A, LRRC58, TFPI2, HMMR, SNX7, EOGT, C10orf90, RIMBP2, FBXO22, NDUFAF5, GALNT10, USP53, NAP1L1, RPL17-C18orf32,
PJA2, NPY1R, SRSF3, LRP11, ETAA1, LNPK, THSD7B, GNG2, SOCS2, KBTBD3, EGF, ICA1, SNRPD1, ZDHHC17, GASK1B, PLCB1, EFCAB13, ARHGAP11A, WBP4, SINHCAF, SLC30A7, SLC33A1, HIGD1A, HMGCS2, CSAD,
KLF5, PPP6R3, PDZD2, INPP5F, AHR, CEP63, MPV17L, SLC46A2, CEP83, DCAF8L1, CANX, BOLL, FAM20C, PRRG4, RALGAPA1, CFAP161, CAT, NEUROD4, CLEC4G, CDKN2AIP, SMARCA1, ATP5PB, RBMS3, LYPLAL1, COPS8,
CLDN16, TMOD3, RNF187, ZNF26, ACER3, ANAPC16, TMEM170A, ZMYM4, DEPDC1, KIFBP, ADI1, ABRACL, NXNL2, TDRP, DARS1, FUBP3, KCNMB2, NAA25, RBMX, CPA6, SEH1L, ATP6V0A4, IARS1, SGCB, MYLK,
MMP13, REEP5, ALS2, PIP4P2, GABRP, SENP8, XG, CHSY3, DCX, USP14, DNM3, RNF212, NETO2, NAMPT, CRYZ, CRBN, CHORDC1, HAUS6, CLCA4, ZNF71, RAB32, BOD1, MCUR1, NCKAP5, FAM114A2,
CNGA2, WFDC13, ALDH1A3, TET1, UGT2B17, WARS2, UFL1, EIF3A, UBE2E2, FSD1L, SCFD2, LRRC18, TMEM106B, MAD2L1, RNFT1, DENND1B, CDH10, TAS2R20, MTPN, FGA, C18orf63, ZHX1, ZC3H12D, EDNRA, COMMD3,
GGPS1, CYP3A5, NSUN6, CEACAM8, PTPDC1, G6PC2, DDX46, RNF7, SLC11A2, GNRHR, SARAF, GIMAP2, TRDN, STK17A, ASF1A, CNOT6, GSTM2, AKAP19, C1orf141, MKX, PTN, ZNF680, XAGE5, SLC10A4, LUZP6,
ZFP28, CENPC, PIPOX, PGBD2, PRTFDC1, APEX1, ADGRF3, SLC16A7, PPHLN1, CCDC141, SUPT3H, DSC2, NUS1, CHRNA6, ECT2, SPATA13, SUCLG1, CRCP, SLCO1B3, S100PBP, CFL2, VPS36, AICDA, FGG, FAM13C,
MAP3K20, OPRM1, NEIL3, GLCCI1, SLC29A1, PPTC7, ISCU, ERC2, CYLC2, ACTR3C, TNFRSF10B, ZNF460, RAB3IP, PTPN4, DDX21, EIF1AX, RANBP17, GRP, CYP2B6, AASDHPPT, NEDD4, TLR7, SLC30A1, GABRA4, FBXO8,
TOX, AFDN, MAGT1, BIRC3, PIWIL1, ZNF793, S100B, VAX1, TSHR

Gene set: hsa-miR-3671
Link: http://www.targetscan.org/cgi-bin/targetscan/vert_70/targetscan.cgi?mirg=hsa-miR-3671
